# Tendon cell, Embryo

Organism: Mus musculus
Source: CellMarker 2.0
Tissue: Embryo
Condition: normal

Marker genes (1):
- Col1a1 (collagen, type I, alpha 1): experiment (PMID 31874220)

Cell Ontology: CL:0009116
Papers: Single cell RNA-sequencing reveals cellular heterogeneity and trajectories of lineage specification during murine embryonic limb development. Matrix biology : journal of the International Society for Matrix Biology 2019 (PMID 31874220)
